Organism: Mus musculus
Source: MSigDB 2026.2.Mm, GO biological process

Members (130):
- Ncf2 (neutrophil cytosolic factor 2)
- Ucp2 (uncoupling protein 2 (mitochondrial, proton carrier))
- Tpi1 (triosephosphate isomerase 1)
- Hk3 (hexokinase 3)
- P2rx7 (purinergic receptor P2X, ligand-gated ion channel, 7)
- Fbp1 (fructose bisphosphatase 1)
- Fkrp (fukutin related protein)
- Trim63 (tripartite motif-containing 63)
- Ppara (peroxisome proliferator activated receptor alpha)
- Mir1a-1 (microRNA 1a-1)
- Mtch2 (mitochondrial carrier 2)
- Esrrb (estrogen related receptor, beta)
- Hk2 (hexokinase 2)
- Galt (galactose-1-phosphate uridyl transferase)
- Stat3 (signal transducer and activator of transcription 3)
- Adpgk (ADP-dependent glucokinase)
- Mttp (microsomal triglyceride transfer protein)
- Gpi1 (glucose-6-phosphate isomerase 1)
- Hif1a (hypoxia inducible factor 1, alpha subunit)
- Mlst8 (MTOR associated protein, LST8 homolog (S. cerevisiae))
- Pgam2 (phosphoglycerate mutase 2)
- App (amyloid beta precursor protein)
- Galk1 (galactokinase 1)
- Psen1 (presenilin 1)
- Sirt6 (sirtuin 6)
- Aldob (aldolase B, fructose-bisphosphate)
- Ins1 (insulin I)
- Tkfc (triokinase, FMN cyclase)
- Mtor (mechanistic target of rapamycin kinase)
- Eno4 (enolase 4)
- Pfkfb3 (6-phosphofructo-2-kinase/fructose-2,6-biphosphatase 3)
- Gale (galactose-4-epimerase, UDP)
- Gapdhrt (glyceraldehyde-3-phosphate dehydrogenase, retrotransposed)
- Ifng (interferon gamma)
- Nnmt (nicotinamide N-methyltransferase)
- Gapdh (glyceraldehyde-3-phosphate dehydrogenase)
- Lipa (lipase A, lysosomal acid type)
- Pfkfb1 (6-phosphofructo-2-kinase/fructose-2,6-biphosphatase 1)
- Eno3 (enolase 3, beta muscle)
- Zbtb7a (zinc finger and BTB domain containing 7a)
- Yap1 (yes-associated protein 1)
- Hspa12a (heat shock protein family A (Hsp70) member 12A)
- Actn3 (actinin alpha 3)
- Prkag3 (protein kinase, AMP-activated, gamma 3 non-catalytic subunit)
- Foxk2 (forkhead box K2)
- Eno2 (enolase 2, gamma neuronal)
- Ins2 (insulin II)
- Pgk2 (phosphoglycerate kinase 2)
- Tigar (Trp53 induced glycolysis regulatory phosphatase)
- Art2b (ADP-ribosyltransferase 2b)
- Slc4a1 (solute carrier family 4 (anion exchanger), member 1)
- Arnt (aryl hydrocarbon receptor nuclear translocator)
- Khk (ketohexokinase)
- Bpgm (2,3-bisphosphoglycerate mutase)
- Eno1 (enolase 1, alpha non-neuron)
- Flcn (folliculin)
- Pfkfb2 (6-phosphofructo-2-kinase/fructose-2,6-biphosphatase 2)
- Nupr1 (nuclear protein transcription regulator 1)
- Trex1 (three prime repair exonuclease 1)
- Ier3 (immediate early response 3)
- Hdac4 (histone deacetylase 4)
- Cbfa2t3 (CBFA2/RUNX1 translocation partner 3)
- Ogt (O-linked N-acetylglucosamine (GlcNAc) transferase (UDP-N-acetylglucosamine:polypeptide-N-acetylglucosaminyl transferase))
- Fabp1 (fatty acid binding protein 1, liver)
- Gapdhrt2 (glyceraldehyde-3-phosphate dehydrogenase, retrotransposed 2)
- Prkaca (protein kinase, cAMP dependent, catalytic, alpha)
- Igf1 (insulin-like growth factor 1)
- Ep300 (E1A binding protein p300)
- Pgk1 (phosphoglycerate kinase 1)
- Aox1 (aldehyde oxidase 1)
- Aldoc (aldolase C, fructose-bisphosphate)
- Slc4a4 (solute carrier family 4 (anion exchanger), member 4)
- Pkm (pyruvate kinase, muscle)
- Ncf1 (neutrophil cytosolic factor 1)
- Jmjd8 (jumonji domain containing 8)
- Pgam1 (phosphoglycerate mutase 1)
- Ncor1 (nuclear receptor co-repressor 1)
- Src (src proto-oncogene, non-receptor tyrosine kinase)
- Col6a1 (collagen, type VI, alpha 1)
- Zbtb20 (zinc finger and BTB domain containing 20)
- Ddit4 (DNA-damage-inducible transcript 4)
- Nudt17 (nudix hydrolase 17)
- Gck (glucokinase)
- Eif6 (eukaryotic translation initiation factor 6)
- Sarm1 (sterile alpha and HEAT/Armadillo motif containing 1)
- Aldoa (aldolase A, fructose-bisphosphate)
- Myog (myogenin)
- Ppp2ca (protein phosphatase 2 (formerly 2A), catalytic subunit, alpha isoform)
- Myc (Myc proto-oncogene, bHLH transcription factor)
- Hkdc1 (hexokinase domain containing 1)
- Prxl2c (peroxiredoxin like 2C)
- Pklr (pyruvate kinase liver and red blood cell)
- Pfkfb4 (6-phosphofructo-2-kinase/fructose-2,6-biphosphatase 4)
- Prkaa1 (protein kinase, AMP-activated, alpha 1 catalytic subunit)
- Mpi (mannose phosphate isomerase)
- Prkag1 (protein kinase, AMP-activated, gamma 1 non-catalytic subunit)
- Rptor (regulatory associated protein of MTOR, complex 1)
- Bcl2l13 (BCL2 like 13)
- Pnp2 (purine-nucleoside phosphorylase 2)
- Prkaa2 (protein kinase, AMP-activated, alpha 2 catalytic subunit)
- Ran (RAN, member RAS oncogene family)
- Pfkl (phosphofructokinase, liver, B-type)
- Qprt (quinolinate phosphoribosyltransferase)
- Xpo4 (exportin 4)
- Prkag2 (protein kinase, AMP-activated, gamma 2 non-catalytic subunit)
- Aldoart2 (aldolase 1 A, retrogene 2)
- Mlxipl (MLX interacting protein-like)
- Enpp1 (ectonucleotide pyrophosphatase/phosphodiesterase 1)
- Mir1a-2 (microRNA 1a-2)
- Hk1 (hexokinase 1)
- Slc2a6 (solute carrier family 2 (facilitated glucose transporter), member 6)
- Ppargc1a (peroxisome proliferative activated receptor, gamma, coactivator 1 alpha)
- Gpr87 (G protein-coupled receptor 87)
- Rasl2-9 (RAS-like, family 2, locus 9)
- Pdxp (pyridoxal (pyridoxine, vitamin B6) phosphatase)
- Mfsd8 (major facilitator superfamily domain containing 8)
- Il3 (interleukin 3)
- Nudt12 (nudix hydrolase 12)
- Foxk1 (forkhead box K1)
- Parp14 (poly (ADP-ribose) polymerase family, member 14)
- Arl2 (ADP-ribosylation factor-like 2)
- Insr (insulin receptor)
- Pnp (purine-nucleoside phosphorylase)
- Git1 (GIT ArfGAP 1)
- Pfkm (phosphofructokinase, muscle)
- Gpd1 (glycerol-3-phosphate dehydrogenase 1 (soluble))
- Gapdhs (glyceraldehyde-3-phosphate dehydrogenase, spermatogenic)
- Htr2a (5-hydroxytryptamine (serotonin) receptor 2A)
- Pfkp (phosphofructokinase, platelet)
- Uchl1 (ubiquitin carboxy-terminal hydrolase L1)

Set: GOBP_PYRIDINE_CONTAINING_COMPOUND_CATABOLIC_PROCESS
pyridine-containing compound catabolic process
Exact source: GO:0072526
